Set: transmembrane receptor protein tyrosine phosphatase signaling pathway
Species: Homo sapiens
Database: Harmonizome dataset GO Biological Process Annotations
Description: A series of molecular signals initiated by the binding of an extracellular ligand to a receptor on the surface of the target cell where the receptor possesses protein tyrosine phosphatase activity, and ending with regulation of a downstream cellular process, e.g. transcription. (Gene Ontology, GO_0007185)
Link: http://amigo.geneontology.org/amigo/term/GO:0007185
Set type: biological process
Association: gene-biological process associations from curated gene annotations
Measurement: association by literature curation

Genes (7):
- PTPRE (protein tyrosine phosphatase receptor type E)
- PTPRU (protein tyrosine phosphatase receptor type U)
- PTN (pleiotrophin)
- TRIO (trio Rho guanine nucleotide exchange factor)
- PTPRF (protein tyrosine phosphatase receptor type F)
- PTPRD (protein tyrosine phosphatase receptor type D)
- FRS2 (fibroblast growth factor receptor substrate 2)
